Hypanus americanus: curated Gene Ontology annotations
Source: UniProt-GOA
Evidence codes: ISS sequence or structural similarity

mitochondrial inner membrane (cellular component, GO:0005743)
- CYP11A1 (Cholesterol side-chain cleavage enzyme, mitochondrial): located in, ISS

cholesterol monooxygenase (side-chain-cleaving) activity (molecular function, GO:0008386)
- CYP11A1: enables, ISS
